Organism: Homo sapiens
Source: Enrichr library Rummagene signatures
Set type: gene sets mined from supplementary tables of open-access papers
Resource: https://rummagene.com/

Labelled up (1158):
A2M AACS ABCA3 ABCC2 ABCD1 ABCD2 ABCG1 ABHD15 ABHD3 ABHD5 ABLIM2 ABLIM3 ACACB ACADS ACADSB ACADVL ACAN ACAP3 ACAT2 ACER2 ACER3 ACHE ACKR2 ACO1 ACO2
ACOT1 ACOT2 ACOT4 ACOT9 ACSF2 ACSL1 ACSL5 ACSM5 ACSS2 ACTG2 ACTN3 ACVR1C ACVRL1 ACY1 ADAM32 ADAMTS1 ADAMTS15 ADAMTS2 ADAMTS4 ADAMTS9 ADAMTSL4 ADCY6 ADGRE2 ADGRE5 ADGRL1
ADH1A ADH1B ADH1C ADHFE1 ADIPOQ ADRA1B ADRA2A ADRA2C AGFG2 AGMAT AGPAT2 AGT AIFM1 AIFM2 AK5 AKAP1 AKR1C1 AKR1C2 AKR1C3 AKR1C4 ALAS1 ALDH1A1 ALDH1A3 ALDH1L1 ALDH4A1
ALDH6A1 ALDH9A1 ALG10 ALG10B AMPH ANG ANGPT1 ANK3 ANKDD1A ANKEF1 ANKRD33B ANKRD35 ANKRD9 ANKS1A ANO3 ANO4 ANO6 ANXA6 AOC2 AOC3 AOX1 APC APCDD1 APOB APOBEC3B
APOBEC3D APOBEC3F APOBEC3G APOBEC3H APOD APOE AQP1 AQP3 AQP7 AQP7B AQP7P3 AR ARG2 ARHGAP18 ARHGEF26 ARL6IP5 ARMC12 ARMC8 ARRB1 ASPA ASPNAT ATOSA ATP1B1 ATP5F1A ATP5F1B
ATP5MC3 ATP5PB ATP6V1B1 ATP8B3 ATP9A ATXN7L1 AURKA AVPR1A AZGP1 BAG4 BAG5 BAIAP3 BANK1 BBOX1 BCAP31 BCAT2 BCKDHB BCL2 BCL2L1 BCL2L2 BDH1 BHMT2 BIN3 BLCAP BLVRB
BOLA3 BORCS6 BPHL BRI3BP BST1 BTG1 BTG2 C1GALT1C1 C1QTNF1 C2CD2 C5AR1 CA2 CA3 CA5B CABYR CACHD1 CALCRL CALM1 CAMK1 CAMKMT CAPG CASP1 CASP7 CASZ1 CAT
CAV1 CAV2 CAVIN2 CCBE1 CCDC107 CCDC121 CCDC69 CCDC78 CCDC85A CCDC88A CCNB1 CCND3 CCNH CD163 CD302 CD36 CD46 CD82 CDC20 CDC42EP4 CDC45 CDH20 CDHR1 CDHR3 CDKN2C
CDO1 CDYL2 CEBPA CENPP CEP44 CFD CFLAR CHAC2 CHCHD10 CHCHD7 CHKA CHL1 CHP1 CHRDL1 CHST2 CHST3 CHST7 CIDEC CILP CITED1 CITED4 CKB CKMT1A CKMT1B CKMT2
CLDN15 CLIC6 CLMN CLPB CLSTN2 CLUH CLYBL CNKSR3 CNR1 CNTFR CNTNAP4 COBLL1 COL23A1 COLEC11 COQ3 CORIN CORO6 CORO7 COX14 COX7A1 COX7B COXFA4 CPED1 CPM CRACR2B
CRELD1 CRYAB CRYBG1 CS CSAD CSF1 CSPG4 CTDSPL CTSC CTSS CUTC CX3CL1 CXCL1 CXCL14 CXCL2 CXCL3 CXCL5 CXCL6 CYB5A CYB5R3 CYC1 CYCS CYP4X1 CYP7B1 CYRIB
CYTH3 DAAM2 DBI DCUN1D3 DCXR DDIT4L DDT DDTL DENND11 DENND3 DGAT1 DGAT2 DGCR6 DGCR6L DHCR24 DHDDS DHODH DHRS11 DHTKD1 DIXDC1 DKK1 DLAT DLD DLL1 DMAC1
DMD DNAJB4 DNER DNMBP DOCK11 DOCK8 DOLPP1 DPF3 DPM3 DPT DRC12 DSEL DTX1 DUSP1 DUSP3 DUSP4 DUSP6 E2F8 EBF1 EBP ECHDC1 ECHDC3 EDEM2 EDN1 EDNRA
EDNRB EEPD1 EFNA5 EFNB1 EGFLAM EGR1 EGR3 EHHADH EIF4EBP2 ELAC2 ELAPOR2 ELF1 ELOVL1 ELOVL3 ELOVL5 ELOVL6 EML2 EML6 ENDOD1 ENGASE ENPP1 ENPP5 EPB41L3 EPHA4 EPHB6
EPHX1 EPN2 ERRFI1 ESPL1 ESRRA ESYT1 ETFA ETFB ETFDH ETV1 ETV3 EYA2 F10 F11R F2R FAAH FABP4 FABP5 FABP5P3 FADS1 FADS2 FADS3 FAHD2A FAHD2B FAIM
FAM149A FAM185A FAM199X FAM241A FAM53B FAM89A FAR2 FASN FASTKD5 FAT4 FBN2 FBXL15 FBXL16 FBXO33 FCHO1 FCRLB FDPS FERMT1 FGD4 FGF13 FH FHL1 FHOD1 FITM2 FKBP1A
FKBP1C FKBP5 FLVCR2 FMC1 FMC1-LUC7L2 FMO2 FN1 FN3K FNDC4 FOXN2 FOXO1 FOXRED1 FPR1 FRMD4A FRMD8 FRMD8P1 FRZB FURIN FXYD1 FZD4 FZD5 G0S2 GAL GALNT15 GALNT17
GAREM1 GAS2L3 GBE1 GCDH GCLC GCOM1 GCSH GFOD1 GGT5 GHR GINS2 GIPR GJA5 GLA GLCCI1 GLIS1 GLUD1 GLUD2 GLUL GLYCTK GMPR GNG2 GPAM GPAT2 GPAT3
GPATCH11 GPBAR1 GPC4 GPD1 GPD1L GPR150 GPR63 GPRC5B GPT GPT2 GPX3 GREB1L GRK3 GRK5 GSN GYPA GYPB GYPE H2AJ HAAO HACD1 HACD2 HADH HADHA HADHB
HAPLN3 HCAR1 HCAR2 HCAR3 HEBP2 HECW1 HERC3 HIGD1A HIPK2 HIVEP3 HK2 HLA-DMA HMCES HMCN2 HMGCR HMGCS1 HMOX2 HOOK3 HOXC12 HOXC13 HP HPR HS3ST2 HS3ST3B1 HSD11B1
HSD17B1 HSD17B12 HSD17B4 HSD17B7 HSD3B7 HSDL2 HSPA12A HSPA1B HSPA2 HSPB1 HSPB7 HYAL1 ID4 IDH1 IDH2 IGFBP2 IHO1 IKZF2 IL16 IL17RC IL17RE IL33R IL6R IL7R IMMT
IMPA1 IMPDH1 INAFM2 INF2 ING2 INHBB INPP4B INPP5K INSIG1 IRAG1 IRAK2 IRAK3 ISOC1 ITGA10 ITGA6 ITGA7 ITGA9 ITGB8 ITIH1 ITIH3 ITIH5 ITPK1 ITPKC IZUMO4 JAG1
JAK2 JARID2 JUP KANK1 KAT2B KAZN KCNAB1 KCNB1 KCNIP2 KCNK3 KCNK6 KCNMB3 KCNS2 KIAA0040 KIF11 KIF5B KIF7 KIFC2 KLB KLF13 KLF15 KLF6 KLF8 KLHDC8B L2HGDH
LAIR1 LAIR2 LAMA3 LAMB1 LARS2 LBH LBHD1 LCORL LDHD LEP LETM1 LFNG LGALS12 LGI4 LIAS LIPE LMF1 LMO3 LMO7 LMOD1 LNPEP LPCAT3 LPIN3 LPL LRIG1
LRR1 LRRC4 LRRC8B LRRN3 LRRN4CL LSR LSS LVRN LYPLAL1 LYRM7 LYSMD4 MACIR MACROD2 MAF MAN2A2 MANEA MAOA MAOB MAP1LC3A MAP2 MAP2K6 MAP7D1 MAPK10 MARK1 MARS2
MAST4 MATN2 MCAM MCCC1 MCM5 MCRIP2 MCTP1 MDH1 ME3 MEF2C MEGF9 MELK MEMO1 MEOX2 MESP1 METTL3 MFGE8 MGAT3 MGAT5B MGLL MGST1 MGST3 MINDY1 MITF MKNK2
MLX MLXIPL MLYCD MMAB MMACHC MMD MMP15 MMP19 MOB3B MOB3C MOCS1 MPC1 MPP3 MRAP MRPL12 MRPL34 MRTFB MSI2 MT1X MT2A MTARC1 MTARC2 MTFP1 MTHFD1 MTMR10
MTMR11 MTMR12 MTMR4 MTSS1 MVD MVK MYCBP MYCBP2 MYH11 MYH14 MYH3 MYLIP MYLK MYOM1 MYORG MYZAP NANP NAPEPLD NAPRT NAV2 NAV3 NBEAL2 NDRG2 NDUFAB1 NDUFAF4
NDUFV1 NEDD9 NEFL NEURL1B NHSL2 NIPAL2 NKD1 NMUR1 NNAT NNT NOG NOL3 NOTCH1 NOTCH3 NPR1 NPR3 NR1H3 NR2F1 NRCAM NRN1 NRP2 NSDHL NT5DC3 NT5E NTRK2
NUBPL NUDT13 NUDT16 NUDT7 NUDT8 NXPH3 OAS1 OASL OLFML2A OPRL1 OSBPL1A OSGIN1 OSR2 OTUB2 OTUD3 OXCT1 PAG1 PAIP2B PALLD PALMD PANK1 PAPLN PAQR4 PARD3B PARM1
PBK PC PCCA PCDH7 PCDH9 PCK1 PCOLCE2 PCSK9 PCYT2 PDE12 PDE2A PDE3B PDE8B PDHA1 PDK4 PDLIM1 PDP2 PDSS1 PDXK PDZD2 PDZD7 PECR PEMT PENK PER1
PFKFB3 PGAM5 PHLDA2 PHLDB1 PHOSPHO2 PIK3C2B PIK3R1 PIM3 PISD PKMYT1 PKN3 PKP2 PLA2G4A PLAAT3 PLAAT5 PLAC9 PLAG1 PLCXD1 PLCXD2 PLCXD3 PLEKHA7 PLEKHG2 PLEKHG3 PLEKHG6 PLEKHH1
PLEKHO2 PLIN1 PLIN4 PLIN5 PLPP1 PLXNA4 PLXND1 PM20D1 PMEL PMVK PNPLA2 PNPLA3 POC1B PODXL2 POLR1F POLR2M POLR3K PPA1 PPARG PPARGC1A PPARGC1B PPCDC PPIF PPIP5K1 PPM1B
PPM1J PPM1K PPP1R12B PPP1R14A PPP1R1A PPP1R1B PPP1R21 PPP2R1B PPP2R5A PPTC7 PRADC1 PRDX6 PRELP PREX2 PRKACA PRKAR2A PRKAR2B PRKCD PRKN PRL PRMT7 PROCR PROS1 PROSER2 PRR5L
PRRG1 PRRT4 PRUNE2 PRXL2A PSMD8 PTCD1 PTGDR PTGER3 PTGER4 PTH1R PTK2B PTPRG PYGL PYGM QDPR QPCTL RAB20 RAB7B RAC3 RAI2 RAMP1 RAMP2 RASD1 RASGRP2 RASL10B
RASL11A RASL11B RASSF3 RASSF4 RBM28 RBMX RBP4 RBPMS RCAN2 RCAN3 RDH13 RDH5 REEP6 REPS2 RETREG1 RETSAT REV3L RFTN1 RGCC RGL3 RILP RIMS1 RND2 RNF125 RNF144B
RNF150 RNF157 ROCK2 RPL22L1 RPRM RPS6KL1 RRAGD RREB1 RTN3 RTN4RL1 RXRA S100A3 S100A4 S1PR3 SAA1 SAA2 SALL1 SAMHD1 SASH1 SAT1 SBSPON SCARA5 SCARB1 SCARB2 SCD
SCFD2 SCUBE3 SDHA SELENBP1 SELENOI SELENOP SEMA3G SEMA5B SERPINB9 SERPINF1 SFXN5 SGCD SHCBP1 SHMT1 SIK2 SIM1 SIX2 SLC16A4 SLC16A7 SLC17A7 SLC19A2 SLC19A3 SLC1A3 SLC24A3 SLC25A1
SLC25A10 SLC25A16 SLC25A18 SLC25A19 SLC25A20 SLC25A22 SLC25A35 SLC25A4 SLC25A42 SLC25A51 SLC25A52 SLC26A6 SLC27A3 SLC29A1 SLC29A2 SLC2A4 SLC2A6 SLC2A8 SLC31A2 SLC35D1 SLC37A1 SLC37A2 SLC38A4 SLC40A1 SLC44A1
SLC5A3 SLC5A6 SLC67A2 SLC7A10 SLC7A6 SLC9A5 SLC9A6 SMAP2 SMARCD3 SMDT1 SMIM3 SMOC1 SMOC2 SNCG SNN SNRNP35 SORBS1 SORBS2 SORT1 SOX5 SPATA9 SPESP1 SPOCD1 SPR SPRY1
SPRY2 SPRY4 SPTBN1 SQOR SRCIN1 SRGN SRPX SRPX2 SSB SSH2 STAC3 STAR STARD9 STAT5A STBD1 STK17B STK3 STK32A STK39 STOM STON1 STON1-GTF2A1L STX11 SUOX SUSD2
SVEP1 SVIL SYN2 SYNE2 SYNE3 SYNM SYP SYPL2 SYT12 TACC2 TACR2 TAMM41 TBC1D4 TCAIM TCEAL1 TCF19 TDRKH TECR TENT5B TFEB TGFBR3 THEM6 THEMIS2 THRSP TIMP4
TIPARP TJP2 TLCD2 TLE1 TLN2 TM7SF2 TMBIM1 TMC4 TMC6 TMCC1 TMCO6 TMEM119 TMEM120A TMEM132C TMEM135 TMEM150C TMEM158 TMEM164 TMEM170B TMEM200B TMEM253 TMEM37 TMEM53 TMEM63A TMEM64
TMEM86A TMEM97 TNFAIP3 TNFAIP8 TNFSF4 TNMD TNRC6C TNS1 TNS2 TOB1 TOB2 TOM1L2 TOMM40L TP53I13 TP53INP2 TPRG1 TRAK2 TRARG1 TRHDE TRIB2 TRIM35 TRIM67 TRIP13 TRNP1 TRPC6
TRPV2 TSC22D3 TSHR TSKU TSPAN14 TSPAN15 TTC38 TTF2 TUBB2A TXLNG TYRO3 TYSND1 UBASH3B UBR3 UHMK1 UNC13A UNC13B UNC79 UNG UQCRC1 UQCRC2 UQCRFS1 UQCRFS1P1 USP33 USP53
UTRN UVRAG VANGL1 VCAM1 VCL VIT VKORC1L1 VSIG10 VSIR WASF3 WDCP WDR41 WDR62 WFDC1 WNT11 XRCC3 XYLT1 ZBED3 ZBTB16 ZBTB46 ZCCHC2 ZDHHC3 ZEB1 ZFHX2 ZFP36
ZHX1 ZHX3 ZNF106 ZNF274 ZNF471 ZNF608 ZNF654 ZSCAN22

Gene set: PMC5042406-pone.0163318.s003.xlsx-Day 4 DEX DEGs Complete List-DAY 4 Up-regulated Gene List - DEX
Study: PMC5042406
